ZNF417 (zinc finger protein 417)
Homo sapiens, TFLink, small- and large-scale evidence

Targets (1):
- CDKN2A (cyclin dependent kinase inhibitor 2A)
